# PCOLCE2

Organism: Homo sapiens
Source: miEAA, miRTarBase mature

microRNAs (4):
hsa-miR-192-5p, hsa-miR-26b-5p, hsa-miR-182-5p, hsa-miR-215-5p
